# GOBP_VENTRICULAR_CARDIAC_MUSCLE_CELL_DEVELOPMENT

Organism: Homo sapiens
Source: MSigDB 2026.2.Hs, GO biological process

ventricular cardiac muscle cell development

Members (8):
NKX2-6 CCNB1 CDK1 PROX1 NKX2-5 FHL2 BMP10 HEY2

Exact source: GO:0055015
